3alpha,7alpha,12alpha-trihydroxy-5beta-cholestanoyl-CoA 24-hydroxylase activity
Xenopus tropicalis, Gene Ontology annotations

Catalysis of the reaction: (25R)-3alpha,7alpha,12alpha-trihydroxy-5beta-cholestan-26-oyl-CoA + H2O + acceptor = (24R,25R)-3alpha,7alpha,12alpha,24-tetrahydroxy-5beta-cholestan-26-oyl-CoA + reduced acceptor.

Identifier: GO:0033791
Parent terms: is a oxidoreductase activity, acting on CH or CH2 groups
Aspect: molecular function
Evidence codes: IBA biological aspect of ancestor

Genes annotated directly (1):
- acox2 (acyl-CoA oxidase 2, branched chain): enables, IBA
